GO term: hydroxymethylglutaryl-CoA reductase (NADPH) activity
Species: Bos taurus
Database: Gene Ontology annotations
Description: Catalysis of the reaction: (R)-mevalonate + CoA + 2 NADP+ = (S)-3-hydroxy-3-methylglutaryl-CoA + 2 H+ + 2 NADPH.
Identifier: GO:0004420
Parent terms: is a oxidoreductase activity, acting on the CH-OH group of donors, NAD or NADP as acceptor
Aspect: molecular function
Evidence codes: IBA biological aspect of ancestor; IEA electronic annotation; ISS sequence or structural similarity

Genes annotated directly (1):
- HMGCR (3-hydroxy-3-methylglutaryl-CoA reductase): enables, IEA; ISS; IBA
